Relations of Homo sapiens AGR2 in MSigDB transcription factor motif sets, through Pathway Commons

AGR2 has its expression controlled by FOXO4; GFI1; JUN; NF1; PAX4; ZEB1.